Curated Gene Ontology annotations of one organism (part 2 of 2)
Evidence codes: EXP inferred from experiment; HDA high-throughput direct assay; IDA direct assay; IEP expression pattern; IMP mutant phenotype; IPI physical interaction; ISS sequence or structural similarity; NAS non-traceable author statement; TAS traceable author statement

racemase and epimerase activity, acting on carbohydrates and derivatives (molecular function, GO:0016857)
- MgdE (Monoglucosyldiacylglycerol epimerase): enables, IDA PMID:25197079

red or far-red light photoreceptor activity (molecular function, GO:0009883)
- cph2 (Phytochrome-like protein Cph2): enables, TAS PMID:15641769
- cph1: enables, IDA PMID:15641769

riboflavin kinase activity (molecular function, GO:0008531)
- ribF: enables, ISS

sequence-specific DNA binding (molecular function, GO:0043565)
- lexA (Transcription regulator LexA): enables, IPI with RefSeq:NC_020286.1 PMID:18555801; enables, IMP PMID:18555801

serine-type peptidase activity (molecular function, GO:0008236)
- cphB: enables, IDA PMID:19591842

structural constituent of carboxysome shell (molecular function, GO:0043886)
- ccmL (Carboxysome shell vertex protein CcmL): enables, IPI with UniProtKB:P72759 PMID:18292340
- ccmK3 (Carboxysome shell protein CcmK3): enables, IPI with UniProtKB:P73407 PMID:31603944
- ccmK4 (Carboxysome shell protein CcmK4): enables, IPI with UniProtKB:P73406 PMID:31603944
- ccmK2 (Carboxysome shell protein CcmK2): enables, IPI with UniProtKB:P72760 PMID:31603944
- ccmK1 (Carboxysome shell protein CcmK1): enables, IDA PMID:19844993; enables, IPI with UniProtKB:P72761 PMID:31603944
- ccmM: enables, IDA PMID:17993516

succinyl-CoA hydrolase activity (molecular function, GO:0004778)
- slr0204: NOT enables, IDA PMID:19321747

tRNA dihydrouridine synthase activity (molecular function, GO:0017150)
- dus1 (Probable tRNA-dihydrouridine synthase 1): enables, ISS

thioredoxin-dependent peroxiredoxin activity (molecular function, GO:0140824)
- sll0755 (Putative peroxiredoxin sll0755): enables, ISS

transaldolase activity (molecular function, GO:0004801)
- tal (Transaldolase): enables, ISS

transcription cis-regulatory region binding (molecular function, GO:0000976)
- sll0822: enables, IMP PMID:22865847

uroporphyrin-III C-methyltransferase activity (molecular function, GO:0004851)
- cobA (Uroporphyrinogen-III C-methyltransferase): enables, ISS

5-formyltetrahydrofolate transport (biological process, GO:0015885)
- slr0642: involved in, IDA PMID:16162503; involved in, IMP PMID:19923217

L-glutamate biosynthetic process (biological process, GO:0097054)
- gdhA: involved in, ISS

L-methionine biosynthetic process (biological process, GO:0071265)
- hom: involved in, ISS

L-threonine biosynthetic process (biological process, GO:0009088)
- hom: involved in, ISS

UDP-alpha-D-glucose metabolic process (biological process, GO:0006011)
- cugP: involved in, IDA PMID:24727225

ammonia assimilation cycle (biological process, GO:0019676)
- glnA: involved in, TAS PMID:10377385
- ssl1911: involved in, TAS PMID:10377385
- sll1515: involved in, TAS PMID:10377385

biotin biosynthetic process (biological process, GO:0009102)
- bioU: involved in, IDA PMID:32042199

calcium ion transmembrane transport (biological process, GO:0070588)
- slr1336: involved in, IDA PMID:14559898

carotenoid biosynthetic process (biological process, GO:0016117)
- crtB: involved in, IDA PMID:8018713

cellular response to iron ion starvation (biological process, GO:0010106)
- isiA (Iron stress-induced chlorophyll-binding protein): involved in, IDA PMID:14730074

circadian regulation of translation (biological process, GO:0097167)
- sasA (Adaptive-response sensory kinase SasA): involved in, IMP PMID:15774880
- rpaA (DNA-binding dual master transcriptional regulator RpaA): involved in, IMP PMID:30216574

circadian rhythm (biological process, GO:0007623)
- sasA: involved in, IMP PMID:15774880
- kaiB1: involved in, IMP PMID:25139948; involved in, TAS PMID:15831759
- kaiC1: involved in, IMP PMID:25139948; involved in, TAS PMID:15831759
- rpaA: involved in, IMP PMID:30216574
- kaiA (Circadian clock oscillator protein KaiA): involved in, IMP PMID:25139948; involved in, TAS PMID:15831759

copper ion import (biological process, GO:0015677)
- slr1950: involved in, TAS PMID:14711369
- pacS: involved in, TAS PMID:11739376

cytokinesis, division site positioning (biological process, GO:0007105)
- minD (Septum site-determining protein MinD): involved in, IDA PMID:15130131
- minC (Probable septum site-determining protein MinC): involved in, IDA PMID:15130131

cytokinetic process (biological process, GO:0032506)
- ftsZ: involved in, IDA PMID:15130131

energy quenching (biological process, GO:1990066)
- hliD: involved in, IDA PMID:25706339
- hliA: involved in, IDA PMID:35218444
- hliC: involved in, IDA PMID:35218444
- hliB: involved in, IDA PMID:35218444

fatty acid elongation (biological process, GO:0030497)
- fabI: involved in, ISS

folic acid transport (biological process, GO:0015884)
- slr0642: involved in, IDA PMID:16162503

glycerol metabolic process (biological process, GO:0006071)
- glpK: involved in, ISS

heme biosynthetic process (biological process, GO:0006783)
- hemW: involved in, IMP PMID:20194361
- hemN: involved in, IMP PMID:20194361
- hemF: involved in, IMP PMID:20194361

iron-sulfur cluster assembly (biological process, GO:0016226)
- slr1565: involved in, IDA PMID:12966069
- slr1098: involved in, IDA PMID:12966069
- ssl2667: involved in, IDA PMID:10837463

lipid biosynthetic process (biological process, GO:0008610)
- sll1377: involved in, IDA PMID:16714404

methotrexate transport (biological process, GO:0051958)
- slr0642: involved in, IDA PMID:16162503

negative regulation of DNA-templated transcription (biological process, GO:0045892)
- lexA: involved in, IEP PMID:16840531; involved in, IDA PMID:16840531
- sll0822: involved in, IEP PMID:22865847
- fur (Ferric uptake regulation protein): involved in, IEP PMID:15150218

negative regulation of phosphate metabolic process (biological process, GO:0045936)
- phoU: involved in, ISS

negative regulation of phosphate transmembrane transport (biological process, GO:2000186)
- phoU: involved in, IMP PMID:12147514

phosphorelay signal transduction system (biological process, GO:0000160)
- cph1: involved in, IDA PMID:9278513

photoprotection (biological process, GO:0010117)
- hliD: involved in, IDA PMID:25706339

photosynthesis (biological process, GO:0015979)
- ftrC: involved in, IEP PMID:19825613

photosystem II assembly (biological process, GO:0010207)
- psb34 (Photosystem II assembly protein Psb34): involved in, IMP PMID:35279779
- ycf48 (Photosystem II assembly lipoprotein Ycf48): involved in, IMP PMID:18550538; involved in, IPI with UniProtKB:P16033 PMID:18550538
- psb27 (Photosystem II lipoprotein Psb27): involved in, IMP PMID:18089572
- hliA: involved in, IMP PMID:35279779
- hliB: involved in, IMP PMID:35279779

photosystem II repair (biological process, GO:0010206)
- psb27: involved in, IMP PMID:18089572
- ftsH2 (ATP-dependent zinc metalloprotease FtsH 2): involved in, IMP PMID:12953117

phylloquinone biosynthetic process (biological process, GO:0042372)
- slr0204: involved in, IMP PMID:19321747

phytol metabolic process (biological process, GO:0033306)
- vte5: involved in, IDA PMID:16361393

poly-hydroxybutyrate biosynthetic process (biological process, GO:0042619)
- phaC (Poly(3-hydroxyalkanoate) polymerase subunit PhaC): involved in, IDA PMID:25629766
- phaE (Poly(3-hydroxyalkanoate) polymerase subunit PhaE): involved in, IDA PMID:25629766

positive regulation of DNA-templated transcription (biological process, GO:0045893)
- lexA: involved in, EXP PMID:16238629; involved in, IEP PMID:16238629
- sll1371 (Catabolite gene activator protein): involved in, IEP PMID:19542007; involved in, EXP PMID:19542007

propionate catabolic process (biological process, GO:0019543)
- acnB: involved in, ISS

protein homotetramerization (biological process, GO:0051289)
- arsH: involved in, IDA PMID:24699748

protein polymerization (biological process, GO:0051258)
- ftsZ: involved in, IDA PMID:15130131

red, far-red light phototransduction (biological process, GO:0009585)
- cph2: involved in, TAS PMID:15641769
- cph1: involved in, IDA PMID:15641769

regulation of nitrogen utilization (biological process, GO:0006808)
- sll0985: involved in, IDA PMID:16109709

response to metal ion (biological process, GO:0010038)
- arsH: involved in, IMP PMID:24861149

septin ring assembly (biological process, GO:0000921)
- sll0169: involved in, IDA PMID:15130131

tricarboxylic acid cycle (biological process, GO:0006099)
- acnB: involved in, ISS

vitamin E biosynthetic process (biological process, GO:0010189)
- vte5: involved in, IMP PMID:16361393
- slr1736: involved in, IMP PMID:11418103

carboxysome (cellular component, GO:0031470)
- ccmO (Carboxysome assembly protein CcmO): located in, ISS
- cbbL: located in, IDA PMID:17993516; located in, EXP PMID:11859847
- ccaA: located in, IDA PMID:11859847; located in, EXP PMID:17993516; located in, EXP PMID:9617794
- cbbS (Ribulose bisphosphate carboxylase small subunit): located in, IDA PMID:17993516
- ccmK1: located in, IDA PMID:18292340
- ccmP (Carboxysome shell protein CcmP): located in, ISS
- ccmM: located in, IDA PMID:17993516

cell septum (cellular component, GO:0030428)
- sll0169: colocalizes with, IDA PMID:15130131
- sepF: part of, IDA PMID:19648234

cytochrome b6f complex (cellular component, GO:0009512)
- petB (Cytochrome b6): part of, IDA PMID:14730074
- petA (Cytochrome f): part of, IDA PMID:14730074
- petD (Cytochrome b6-f complex subunit 4): part of, IDA PMID:14730074

cytoplasm (cellular component, GO:0005737)
- hemW: located in, ISS
- glnA: located in, ISS
- hemN: located in, ISS
- lexA: located in, EXP PMID:21642463
- frmA: located in, ISS
- gdhA: located in, ISS
- nadB: located in, ISS
- crhR: located in, EXP PMID:27215789; located in, EXP PMID:23119089; located in, EXP PMID:22368073
- phoU: located in, ISS
- rsmB (Probable ribosomal RNA small subunit methyltransferase B): located in, ISS
- sll0755: located in, ISS
- phaP (Phasin PhaP): located in, EXP PMID:25911471
- gyrB: located in, ISS
- phaE: located in, ISS
- dnaN (Beta sliding clamp): located in, ISS

membrane (cellular component, GO:0016020)
- minD: colocalizes with, IDA PMID:15130131

membrane raft (cellular component, GO:0045121)
- sll1021 (Flotillin family inner membrane protein sll1021): located in, ISS

outer membrane-bounded periplasmic space (cellular component, GO:0030288)
- sll1378 (DUF1838 domain-containing protein): located in, HDA PMID:10998049
- slr0924 (Tic22-like protein): located in, HDA PMID:10998049
- slr2048 (Tetratricopeptide repeat protein): located in, HDA PMID:10998049
- amiA (MurNAc-LAA domain-containing protein): located in, HDA PMID:10998049
- ctpB (Carboxyl-terminal-processing protease): located in, HDA PMID:10998049
- slr1160 (Slr1160 protein): located in, HDA PMID:10998049
- sll1507 (DUF1400 domain-containing protein): located in, HDA PMID:10998049
- amiC (Negative aliphatic amidase regulator): located in, HDA PMID:10998049
- slr1940 (Collagen-like protein): located in, HDA PMID:10998049
- slr1772 (Choloylglycine hydrolase/NAAA C-terminal domain-containing protein): located in, HDA PMID:10998049
- sll1483 (Protein sll1483): located in, HDA PMID:10998049
- slr2005 (Inactivated Zn-dependent hydrolase of the beta-lactamase fold): located in, HDA PMID:10998049
- sll1784 (Mannose-6-phosphate isomerase): located in, HDA PMID:10998049
- slr1270: located in, HDA PMID:10998049
- icfA (carbonic anhydrase): located in, HDA PMID:10998049
- slr1410 (Uncharacterized WD repeat-containing protein slr1410): located in, HDA PMID:10998049
- slr1668 (Pili assembly chaperone N-terminal domain-containing protein): located in, HDA PMID:10998049
- sll0319 (Sll0319 protein): located in, HDA PMID:10998049
- slr1196 (TPR repeat-containing protein): located in, HDA PMID:10998049
- ytfC (Peptidyl-prolyl cis-trans isomerase): located in, HDA PMID:10998049
- sll0837 (Sll0837 protein): located in, HDA PMID:10998049
- slr1406 (Heme-binding protein): located in, HDA PMID:10998049
- sll1380 (GUN4-like domain-containing protein): located in, HDA PMID:10998049
- ymxG (Processing protease): located in, HDA PMID:10998049
- lytB (Sporulation stage II protein D amidase enhancer LytB N-terminal domain-containing protein): located in, HDA PMID:10998049
- sll0638 (CHAT domain-containing protein): located in, HDA PMID:10998049
- dctP (C4-dicarboxylase binding protein): located in, HDA PMID:10998049
- sll0227 (Probable peptidyl-prolyl cis-trans isomerase sll0227): located in, HDA PMID:10998049
- slr0841 (DUF306 domain-containing protein): located in, HDA PMID:10998049
- sll1089 (Sll1089 protein): located in, HDA PMID:10998049
- futA2 (Iron uptake protein A2): located in, HDA PMID:10998049
- slr1485 (MORN repeat protein): located in, HDA PMID:10998049
- sll0064 (Solute-binding protein family 3/N-terminal domain-containing protein): located in, HDA PMID:10998049
- slr1409 (WD repeat-containing protein slr1409): located in, HDA PMID:10998049
- prc (Carboxyl-terminal-processing protease): located in, HDA PMID:10998049
- sll1785 (Cupin type-1 domain-containing protein): located in, HDA PMID:10998049
- sll1762 (Solute-binding protein family 3/N-terminal domain-containing protein): located in, HDA PMID:10998049
- slr1944 (DUF1400 domain-containing protein): located in, HDA PMID:10998049
- sll0173 (Virginiamycin B lyase): located in, HDA PMID:10998049
- sll1532 (Sll1532 protein): located in, HDA PMID:10998049
- sll1837 (DUF1036 domain-containing protein): located in, HDA PMID:10998049
- sll1549 (Histidine phosphatase family protein): located in, HDA PMID:10998049
- sll1307 (Heme-binding protein): located in, HDA PMID:10998049
- sll0172 (Sll0756 protein): located in, HDA PMID:10998049
- slr0708 (Slr0708 protein): located in, HDA PMID:10998049
- slr1924 (Beta-lactamase-related domain-containing protein): located in, HDA PMID:10998049
- slr2004 (Slr2004 protein): located in, HDA PMID:10998049
- mom72 (Mitochondrial outer membrane 72K protein): located in, HDA PMID:10998049
- sll1491 (Uncharacterized WD repeat-containing protein sll1491): located in, HDA PMID:10998049
- hhoA: located in, HDA PMID:10998049
- slr2144 (Slr2144 protein): located in, HDA PMID:10998049
- sll1358 (Cupin type-1 domain-containing protein): located in, HDA PMID:10998049
- pqqE (Protease): located in, HDA PMID:10998049
- slr1608 (Uncharacterized protein slr1608): located in, HDA PMID:10998049
- sll0314 (Tetratricopeptide repeat protein): located in, HDA PMID:10998049
- sll1306 (NodB homology domain-containing protein): located in, HDA PMID:10998049
- sll1835 (Sll1835 protein): located in, HDA PMID:10998049

photosystem I (cellular component, GO:0009522)
- isiA: part of, IDA PMID:14730074
- psaA (Photosystem I P700 chlorophyll a apoprotein A1): part of, IDA PMID:14730074
- psaF (Photosystem I reaction center subunit III): part of, IDA PMID:14730074
- psaB (Photosystem I P700 chlorophyll a apoprotein A2): part of, IDA PMID:14730074
- psaL (Photosystem I reaction center subunit XI): part of, IDA PMID:14730074
- psaD: part of, IDA PMID:14730074

photosystem II (cellular component, GO:0009523)
- ftsH2: colocalizes with, IDA PMID:12953117

phycobilisome (cellular component, GO:0030089)
- apcA (Allophycocyanin alpha chain): part of, IDA PMID:14730074
- cpcB (C-phycocyanin beta subunit): part of, IDA PMID:14730074
- cpcA (C-phycocyanin alpha subunit): part of, IDA PMID:14730074

plasma membrane (cellular component, GO:0005886)
- slr1336: located in, IDA PMID:14559898
- nrtD: located in, ISS
- atpF (ATP synthase subunit b): located in, IDA PMID:14730074
- nrtC: located in, ISS
- atpH (ATP synthase subunit delta): located in, IDA PMID:14730074
- atpD (ATP synthase subunit beta): located in, IDA PMID:14730074
- atpC (ATP synthase epsilon chain): located in, IDA PMID:14730074
- pxcA (Proton extrusion protein PxcA): located in, EXP PMID:9190798
- petC3 (Periplasmic Rieske protein): located in, EXP PMID:27663073; located in, EXP PMID:19577535; located in, EXP PMID:18699865
- pxcL (PxcA-like protein): located in, ISS
- hofD: located in, ISS
- isiA: located in, IDA PMID:14730074
- psaA: located in, IDA PMID:14730074
- yidC (Membrane protein insertase YidC): located in, EXP PMID:16905652
- atpG (ATP synthase gamma chain): located in, IDA PMID:14730074
- nrtB (Nitrate import permease protein NrtB): located in, ISS
- ftsH2: NOT located in, IDA PMID:16286465
- atpF2 (ATP synthase subunit b'): located in, IDA PMID:14730074
- plqA (4-hydroxybenzoate solanesyltransferase): located in, EXP PMID:22166075
- psaF: located in, IDA PMID:14730074
- vipp1 (Membrane-associated protein Vipp1): located in, EXP PMID:11274448
- hemJ (Protoporphyrinogen IX oxidase): located in, EXP PMID:29925590
- psaB: located in, IDA PMID:14730074
- bicA (Bicarbonate transporter BicA): located in, EXP PMID:31712753
- psaL: located in, IDA PMID:14730074
- atpA (ATP synthase subunit alpha): located in, IDA PMID:14730074
- psaD: located in, IDA PMID:14730074

plasma membrane-derived thylakoid lumen (cellular component, GO:0031979)
- ctpA (Carboxyl-terminal-processing protease): located in, NAS PMID:8034700

plasma membrane-derived thylakoid membrane (cellular component, GO:0031676)
- psbA2 (Photosystem II protein D1 2): located in, EXP PMID:12069591; located in, EXP PMID:34937700
- hliD: located in, EXP PMID:11024039; located in, EXP PMID:17105726
- psbJ (Photosystem II reaction center protein J): located in, EXP PMID:8420932; located in, EXP PMID:34937700; located in, EXP PMID:12069591
- frp: located in, EXP PMID:20534537
- psbU (Photosystem II extrinsic protein U): located in, EXP PMID:34937700; located in, EXP PMID:12069591
- psbT (Photosystem II reaction center protein T): located in, EXP PMID:12069591; located in, EXP PMID:34937700
- psbM (Photosystem II reaction center protein M): located in, EXP PMID:12069591; located in, EXP PMID:34937700
- petC2 (Cytochrome b6-f complex iron-sulfur subunit 2): located in, EXP PMID:19577535
- psbD (Photosystem II D2 protein): located in, EXP PMID:9512353; located in, EXP PMID:34937700; located in, EXP PMID:12069591
- psb28 (Photosystem II reaction center Psb28 protein): located in, EXP PMID:12069591
- petC1 (Cytochrome b6-f complex iron-sulfur subunit 1): located in, EXP PMID:19577535; located in, EXP PMID:11788579; located in, EXP PMID:35726684
- slr1963: located in, EXP PMID:16531492
- psbO (Photosystem II extrinsic protein O): located in, EXP PMID:34937700; located in, EXP PMID:12069591
- cpcG (Phycobilisome rod-core linker polypeptide CpcG): located in, EXP PMID:17468217
- petB: located in, EXP PMID:35726684; located in, EXP PMID:19577535
- ycf48: located in, EXP PMID:18550538; located in, EXP PMID:24681620; located in, EXP PMID:33918522
- psbP (CyanoP): located in, EXP PMID:15258264; located in, EXP PMID:27388341
- cpcL (Photosystem I-associated linker protein CpcL): located in, EXP PMID:17468217
- psbI (Photosystem II reaction center protein I): located in, EXP PMID:34937700; located in, EXP PMID:17921338; located in, EXP PMID:12069591
- psbE (Cytochrome b559 subunit alpha): located in, EXP PMID:34937700; located in, EXP PMID:12069591
- psb30 (Photosystem II reaction center protein Psb30): located in, EXP PMID:18688756; located in, EXP PMID:34937700
- hliA: located in, EXP PMID:35218444; located in, EXP PMID:17105726; located in, EXP PMID:10413515
- crhR: located in, EXP PMID:27215789
- psbK (Photosystem II reaction center protein K): located in, EXP PMID:1904061; located in, EXP PMID:12069591; located in, EXP PMID:34937700
- psbF: located in, EXP PMID:34937700; located in, EXP PMID:12069591
- petL (Cytochrome b6-f complex subunit 6): located in, EXP PMID:35726684
- petE (Plastocyanin): located in, EXP PMID:9466912
- hliC: located in, EXP PMID:11024039; located in, EXP PMID:29280045
- petA: located in, EXP PMID:35726684; located in, EXP PMID:11788579; located in, EXP PMID:19577535
- psbQ (CyanoQ): located in, EXP PMID:12069591; located in, EXP PMID:17287351; located in, EXP PMID:24550459
- petN (Cytochrome b6-f complex subunit 8): located in, EXP PMID:35726684
- hliB: located in, EXP PMID:10413515; located in, EXP PMID:35218444; located in, EXP PMID:16923804
- desC (sn-1 stearoyl-lipid 9-desaturase): located in, EXP PMID:8419301
- isiA: located in, EXP PMID:14556907; located in, EXP PMID:16086587
- psbL (Photosystem II reaction center protein L): located in, EXP PMID:12069591; located in, EXP PMID:34937700
- slr0782 (L-amino acid dehydrogenase): located in, EXP PMID:19213808
- ccsB (Cytochrome c biogenesis protein CcsB): located in, EXP PMID:12427747
- psbB (Photosystem II CP47 reaction center protein): located in, EXP PMID:24550459; located in, EXP PMID:34937700; located in, EXP PMID:12069591
- psbZ (Photosystem II reaction center protein Z): located in, EXP PMID:34937700; located in, EXP PMID:12069591
- petP (Cytochrome b6-f regulatory subunit PetP): located in, EXP PMID:35726684
- petG (Cytochrome b6-f complex subunit 5): located in, EXP PMID:35726684
- psbH (Photosystem II reaction center protein H): located in, EXP PMID:34937700; located in, EXP PMID:12069591; located in, EXP PMID:8495743
- psbC (Photosystem II CP43 reaction center protein): located in, EXP PMID:34937700; located in, EXP PMID:12069591
- petM (Cytochrome b6-f complex subunit 7): located in, EXP PMID:35726684
- petD: located in, EXP PMID:19577535; located in, EXP PMID:11788579
- psbY (Photosystem II reaction center protein Y): located in, EXP PMID:12069591; located in, EXP PMID:34937700
- tatA1 (Sec-independent protein translocase protein TatA/B slr1046): located in, EXP PMID:18699865
- flpA (Protein FLAP1 homolog A): located in, ISS
- psbX (Photosystem II reaction center protein X): located in, EXP PMID:34937700; located in, EXP PMID:12069591
- psbV (Photosystem II extrinsic protein V): located in, EXP PMID:12069591; located in, EXP PMID:34937700

plasma membrane-derived thylakoid photosystem II (cellular component, GO:0030096)
- psbA2: part of, IDA PMID:14730074; part of, IDA PMID:12069591
- psbJ: part of, IDA PMID:12069591
- psbU: part of, IDA PMID:12069591
- psbT: part of, IDA PMID:12069591
- psbM: part of, IDA PMID:12069591
- psbD: part of, IDA PMID:14730074; part of, IDA PMID:12069591
- psb28: part of, IDA PMID:12069591
- psbO: part of, IDA PMID:12069591
- thf1 (Protein Thf1): part of, IDA PMID:12069591
- psbI: part of, IDA PMID:12069591
- psbE: part of, IDA PMID:12069591
- psb27: part of, IDA PMID:12069591
- psbK: part of, IDA PMID:12069591
- psbF: part of, IDA PMID:12069591
- psbQ: part of, IDA PMID:12069591
- sll1390 (TPM domain-containing protein): part of, IDA PMID:12069591
- psbL: part of, IDA PMID:12069591
- psbB: part of, IDA PMID:14730074; part of, IDA PMID:12069591
- sll1252 (RNA-binding S4 domain-containing protein): part of, IDA PMID:12069591
- psbZ: part of, IDA PMID:12069591
- psbH: part of, IDA PMID:12069591
- psbC: part of, IDA PMID:14730074; part of, IDA PMID:12069591
- sll1130 (Transcriptional regulator): part of, IDA PMID:12069591
- psbY: part of, IDA PMID:12069591
- psbX: part of, IDA PMID:12069591
- psbV: part of, IDA PMID:12069591

polyhydroxyalkanoate granule (cellular component, GO:0070088)
- phaP: located in, IDA PMID:25911471

protein-DNA complex (cellular component, GO:0032993)
- lexA: part of, IPI with RefSeq:NC_020286.1 PMID:18555801; part of, IMP PMID:18555801
- sll0822: part of, IMP PMID:22865847

proton-transporting ATP synthase complex (cellular component, GO:0045259)
- atpF: part of, IDA PMID:14730074
- atpH: part of, IDA PMID:14730074
- atpD: part of, IDA PMID:14730074
- atpC: part of, IDA PMID:14730074
- atpG: part of, IDA PMID:14730074
- atpF2: part of, IDA PMID:14730074
- atpA: part of, IDA PMID:14730074

thylakoid membrane (cellular component, GO:0042651)
- hliA: located in, IDA PMID:35218444
- hliC: located in, IDA PMID:35218444
- hliB: located in, IDA PMID:35218444
- ftsH2: part of, IDA PMID:16286465; located in, IDA PMID:12953117

Organism: Synechocystis sp. PCC 6803 substr. Kazusa
